GO term: endolysosome membrane
Species: Drosophila melanogaster
Database: Gene Ontology annotations
Description: The lipid bilayer surrounding an endolysosome. An endolysosome is a transient hybrid organelle formed by fusion of a late endosome with a lysosome.
Identifier: GO:0036020
Synonyms: endolysosomal membrane
Parent terms: is a lysosomal membrane; is a endosome membrane; part of endolysosome
Aspect: cellular component
Evidence codes: IDA direct assay

Genes annotated directly (3):
- CG42638 (uncharacterized protein): located in, IDA PMID:24375408
- tty (tweety): is active in, IDA (part of FBbt:00005144) PMID:37870193
- Trpml (Transient receptor potential cation channel, mucolipin): located in, IDA PMID:24375408
